Organism: Rattus norvegicus
Source: Alliance of Genome Resources disease annotations
Evidence codes: IDA direct assay; IEA electronic annotation; IEP expression pattern; IMP mutant phenotype

Associated genes (33):
- Cst3 (cystatin C): marker, IEP PMID:18635848 | marker via orthology, IEA based on CST3 (Hsa)
- Kmt2d (lysine methyltransferase 2D): implicated via orthology, IEA based on KMT2D (Hsa)
- Sox17 (SRY-box transcription factor 17): implicated via orthology, IEA based on SOX17 (Hsa) | marker via orthology, IEA based on SOX17 (Hsa)
- Mmp12 (matrix metallopeptidase 12): implicated via orthology, IEA based on MMP12 (Hsa)
- Ccn1 (cellular communication network factor 1): marker, IEP PMID:33885814
- Pkd1 (polycystin 1, transient receptor potential channel interacting): implicated via orthology, IEA based on PKD1 (Hsa)
- Mmp9 (matrix metallopeptidase 9): implicated, IDA PMID:21937941 | implicated via orthology, IEA based on MMP9 (Hsa) | marker via orthology, IEA based on MMP9 (Hsa) | marker, IEP PMID:23844137; IEP PMID:17122420; IEP PMID:17569872
- Eng (endoglin): implicated via orthology, IEA based on ENG (Hsa)
- Col22a1 (collagen type XXII alpha 1 chain): implicated via orthology, IEA based on COL22A1 (Hsa)
- Nos3 (nitric oxide synthase 3): marker, IEP PMID:21321533
- Bcl2 (BCL2, apoptosis regulator): implicated via orthology, IEA based on BCL2 (Hsa)
- Vwf (von Willebrand factor): marker via orthology, IEA based on VWF (Hsa)
- Ctsk (cathepsin K): marker, IEP PMID:18635848 | marker via orthology, IEA based on CTSK (Hsa)
- Vegfa (vascular endothelial growth factor A): marker via orthology, IEA based on VEGFA (Hsa)
- Ctsb (cathepsin B): marker via orthology, IEA based on CTSB (Hsa) | marker, IEP PMID:18635848
- Il6 (interleukin 6): implicated via orthology, IEA based on IL6 (Hsa)
- Timp2 (TIMP metallopeptidase inhibitor 2): marker, IEP PMID:17569872
- Tnf (tumor necrosis factor): implicated, IMP PMID:24628611
- Arhgef17 (Rho guanine nucleotide exchange factor 17): implicated via orthology, IEA based on arhgef17 (Dre)
- Col1a2 (collagen type I alpha 2 chain): implicated via orthology, IEA based on COL1A2 (Hsa)
- Pkd2 (polycystin 2, transient receptor potential cation channel): implicated via orthology, IEA based on PKD2 (Hsa)
- Ctss (cathepsin S): marker via orthology, IEA based on CTSS (Hsa) | marker, IEP PMID:18635848
- Mmp14 (matrix metallopeptidase 14): marker via orthology, IEA based on MMP14 (Hsa)
- Ager (advanced glycosylation end product-specific receptor): marker, IEP PMID:23844137
- Mmp2 (matrix metallopeptidase 2): marker, IEP PMID:17569872 | marker via orthology, IEA based on MMP2 (Hsa) | implicated via orthology, IEA based on MMP2 (Hsa)
- Klf5 (KLF transcription factor 5): marker via orthology, IEA based on KLF5 (Hsa)
- Ccl2 (C-C motif chemokine ligand 2): implicated, IMP PMID:19164781 | marker, IEP PMID:25316629
- Timp1 (TIMP metallopeptidase inhibitor 1): marker, IEP PMID:17569872
- Mir143 (microRNA 143): marker via orthology, IEA based on MIR143 (Hsa)
- Aoc3 (amine oxidase, copper containing 3): marker, IEP PMID:18312104
- Vcan (versican): implicated via orthology, IEA based on VCAN (Hsa)
- Mir145 (microRNA 145): marker via orthology, IEA based on MIR145 (Hsa)
- Edn1 (endothelin 1): marker via orthology, IEA based on EDN1 (Hsa)

Further genes annotated to more specific terms (1):
- Thsd1 (thrombospondin type 1 domain containing 1)

Disease: intracranial aneurysm
Abnormal outpouching in the wall of intracranial blood vessels. Most common are the saccular (berry) aneurysms located at branch points in CIRCLE OF WILLIS at the base of the brain. Vessel rupture results in SUBARACHNOID HEMORRHAGE or INTRACRANIAL HEMORRHAGES. Giant aneurysms (>2.5 cm in diameter) may compress adjacent structures, including the OCULOMOTOR NERVE. (From Adams et al., Principles of Neurology, 6th ed, p841)
Identifier: DOID:10941
Synonyms: Anterior Cerebral Artery Aneurysm; Anterior Communicating Artery Aneurysm; Basilar Artery Aneurysm; basilar artery aneurysms; Berry Aneurysm; Berry Aneurysms
Parent terms: is a intracranial arterial disease; is a cerebral arterial disease; is a Aneurysm
Child terms with annotated genes: intracranial berry aneurysm (1)
